GO term: relaxation of vascular associated smooth muscle
Species: Mus musculus
Database: Gene Ontology annotations
Description: A negative regulation of smooth muscle contraction resulting in relaxation of vascular smooth muscle. The relaxation is mediated by a decrease in the phosphorylation state of myosin light chain. This can be achieved by removal of calcium from the cytoplasm to the sarcoplasmic reticulum lumen through the action of Ca2+ ATPases leading to a decrease myosin light chain kinase activity, and through calcium-independent pathways leading to a increase in myosin light chain phosphatase activity.
Identifier: GO:0060087
Synonyms: relaxation of vascular smooth muscle; vascular smooth muscle relaxation
Parent terms: is a relaxation of smooth muscle; is a negative regulation of smooth muscle contraction; part of vasodilation
Aspect: biological process
Evidence codes: IEA electronic annotation; IMP mutant phenotype; ISO sequence orthology

Genes annotated directly (9):
- Rgs2 (regulator of G-protein signaling 2): involved in, IMP PMID:14608379
- Sod1 (superoxide dismutase 1, soluble): acts upstream of or within, IMP (occurs in carotid artery) PMID:12433839; IMP (occurs in mesenteric artery) PMID:14679182
- Prkg1 (protein kinase, cGMP-dependent, type I): acts upstream of or within, IMP (occurs in aorta smooth muscle) PMID:15483626 | involved in, IEA; ISO
- Gucy1a1 (guanylate cyclase 1, soluble, alpha 1): acts upstream of or within, IMP PMID:16614755
- Irag1 (inositol 1,4,5-triphosphate receptor associated 1): acts upstream of or within, IMP (occurs in aorta smooth muscle) PMID:15483626
- Ins1 (insulin I): involved in, ISO
- Ins2 (insulin II): involved in, ISO
- Kcnma1 (potassium large conductance calcium-activated channel, subfamily M, alpha member 1): acts upstream of or within, IMP (occurs in artery) PMID:15867178
- Adora2b (adenosine A2b receptor): acts upstream of or within, IMP (occurs in smooth muscle tissue) PMID:18340377; IMP (occurs in corpus cavernosum of penis) PMID:18340377
